epibranchial ganglion
Danio rerio, FishEnrichr library Phenotype GeneRIF Predicted zscore

Set type: genes predicted for the term from their co-expression with genes already linked to it

Genes (102):
ajuba akap12b alcamb apela arf1 arf5 atoh1a atp2b1a bmp2b bms1 ccnd1 ccndx cdkn1ca cdx4 crabp2b cxcl12b cyp26a1 dkc1 dla dld dlx5a dpy30 dvl2 efnb2b elavl1a
etv4 ewsr1a fbl fezf2 fgf10a fgf3 fgf8a foxc1a foxi1 fzd7a fzd7b gar1 gata2a gbx2 gfi1aa gpc4 gsc hdac1 her1 her7 her8a hes3 hes6 hspb1 id1
irx7 ism1 kri1 lfng lft1 lhx5 meox1 msgn1 myf5 neurog1 nkx2.7 nkx6-1 nog1 nom1 nop10 olig4 otol1a otx2a pax2a pcdh18b pcsk5a pes1 rax rbm24a rbmx
ror2 rps19 s100s sae1 selenoh sfrp1a six1b slc17a8 slc43a1a smarca4a smo snai1a snu13b snw1 sox11a ssrp1a stm tbx16 tfap2a tfap2c tmc2a tp53 vox wls wnt5b
yap1 ybx1
